microRNA set: response to potassium ion (GO:0035864)
Species: Rattus norvegicus
Database: miEAA, GO Annotations indirect mature

microRNAs (6):
rno-miR-134-5p, rno-miR-376b-5p, rno-miR-124-3p, rno-miR-10b-5p, rno-miR-206-3p, rno-let-7d-5p
